Organism: Homo sapiens
Source: Harmonizome dataset GO Biological Process Annotations 2025
Set type: biological process
Association: gene-biological process associations from curated gene annotations
Measurement: association by literature curation

Genes (7):
CCR2 EBI3 IRF1 MAPK8IP1 SH3RF1 TNFRSF14 TNFSF4

Gene list: regulation of alpha-beta T cell proliferation
Any process that modulates the frequency, rate or extent of alpha-beta T cell proliferation. (Gene Ontology, GO_0046640)
Link: http://amigo.geneontology.org/amigo/term/GO:0046640
